hyperprolinemia type 1
Xenopus laevis, Alliance of Genome Resources disease annotations

A hyperprolinemia that has material basis in homozygous or compound heterozygous mutation in the proline dehydrogenase gene on chromosome 22q11.

Identifier: DOID:0080542
Synonyms: HPI; Hyperprolinemia Type I; HYRPRO1; proline dehydrogenase deficiency; proline hydrogenase deficiency; proline oxidase deficiency
Parent terms: is a autosomal recessive disease; is a hyperprolinemia
Evidence codes: IEA electronic annotation

Associated genes (1):
- prodh.L (proline dehydrogenase (oxidase) 1 L homeolog): implicated via orthology, IEA based on PRODH (Hsa)
